fbxo32
Homo sapiens, Harmonizome dataset GeneRIF Biological Term Annotations

F-box protein 32. This gene encodes a member of the F-box protein family which is characterized by an approximately 40 amino acid motif, the F-box. The F-box proteins constitute one of the four subunits of the ubiquitin protein ligase complex called SCFs (SKP1-cullin-F-box), which function in phosphorylation-dependent ubiquitination. The F-box proteins are divided into 3 classes: Fbws containing WD-40 domains, Fbls containing leucine-rich repeats, and Fbxs containing either different protein-protein interaction modules or no recognizable motifs. The protein encoded by this gene belongs to the Fbxs class and contains an F-box domain. This protein is highly expressed during muscle atrophy, whereas mice deficient in this gene were found to be resistant to atrophy. This protein is thus a potential drug target for the treatment of muscle atrophy. Alternative splicing results in multiple transcript variants encoding different isoforms. [provided by RefSeq, Jun 2011] (NCBI Entrez Gene Database, 114907)

Set type: biological term
Association: gene-biological term associations from literature-supported statements describing functions of genes
Measurement: association by literature curation

Genes (12):
MSTN, MUSTN1, PAX3, KHDRBS3, FOXO1, FBXO32, SIX1, FSTL3, SMURF1, CSRP3, EZH2, SERPINB5
